positive regulation of protein localization to spindle pole body
Homo sapiens, Gene Ontology annotations

Any process that activates or increases the frequency, rate or extent of protein localization to spindle pole body.

Identifier: GO:1902365
Synonyms: positive regulation of protein localisation to spindle pole body; up regulation of protein localisation to spindle pole body; up regulation of protein localization to spindle pole body; up-regulation of protein localisation to spindle pole body; up-regulation of protein localization to spindle pole body; upregulation of protein localisation to spindle pole body
Parent terms: is a regulation of protein localization to spindle pole body; is a positive regulation of protein localization
Regulates: positively regulates protein localization to spindle pole body
Aspect: biological process
Evidence codes: IBA biological aspect of ancestor; IDA direct assay

Genes annotated directly (1):
- NUMA1 (nuclear mitotic apparatus protein 1): involved in, IDA PMID:16076287; IBA
